Organism: Mus musculus
Source: miEAA, GO Annotations indirect mature

microRNAs (27):
- mmu-miR-1192
- mmu-miR-124-3p
- mmu-miR-26a-5p
- mmu-miR-290a-5p
- mmu-miR-292a-5p
- mmu-miR-298-5p
- mmu-miR-3071-5p
- mmu-miR-3074-2-3p
- mmu-miR-3087-3p
- mmu-miR-30e-5p
- mmu-miR-3110-5p
- mmu-miR-320-3p
- mmu-miR-329-3p
- mmu-miR-340-5p
- mmu-miR-3572-3p
- mmu-miR-362-3p
- mmu-miR-425-5p
- mmu-miR-466f-3p
- mmu-miR-466i-3p
- mmu-miR-466l-3p
- mmu-miR-466q
- mmu-miR-467f
- mmu-miR-489-3p
- mmu-miR-495-3p
- mmu-miR-5125
- mmu-miR-669f-3p
- mmu-miR-709

microRNA set: stereocilium tip (GO:0032426)
